# mitochondrial electron transport, NADH to ubiquinone

Organism: Canis lupus familiaris
Source: Gene Ontology annotations
Aspect: biological process
Evidence codes: IBA biological aspect of ancestor; IEA electronic annotation; ISS sequence or structural similarity

The transfer of electrons from NADH to ubiquinone that occurs during oxidative phosphorylation.

Genes annotated directly (5):
- NDUFB3 (NADH:ubiquinone oxidoreductase subunit B3): involved in, IBA
- NDUFA10 (NADH:ubiquinone oxidoreductase subunit A10): involved in, IEA; IBA
- A0A8I3P0U7: involved in, IBA
- ND2 (NADH dehydrogenase subunit 2): involved in, IEA; ISS; IBA
- NDUFB2 (NADH:ubiquinone oxidoreductase subunit B2): involved in, IBA

Genes annotated directly: involved in, IBA; IEA (8):
- NDUFV2 (NADH:ubiquinone oxidoreductase core subunit V2)
- NDUFS8 (NADH:ubiquinone oxidoreductase core subunit S8)
- A0A8I3NVJ4
- NDUFS1 (NADH:ubiquinone oxidoreductase core subunit S1)
- NDUFA7 (NADH:ubiquinone oxidoreductase subunit A7)
- NDUFS6 (NADH:ubiquinone oxidoreductase subunit S6)
- NDUFS2 (NADH:ubiquinone oxidoreductase core subunit S2)
- NDUFV1 (NADH:ubiquinone oxidoreductase core subunit V1)

Genes annotated directly: involved in, IEA (9):
- A0A8I3RTM4
- NDUFA11 (NADH:ubiquinone oxidoreductase subunit A11)
- NDUFA8 (NADH:ubiquinone oxidoreductase subunit A8)
- NDUFAF1 (NADH:ubiquinone oxidoreductase complex assembly factor 1)
- NDUFB6 (NADH:ubiquinone oxidoreductase subunit B6)
- NDUFB8 (NADH:ubiquinone oxidoreductase subunit B8)
- NDUFB9 (NADH:ubiquinone oxidoreductase subunit B9)
- NDUFC2 (NADH:ubiquinone oxidoreductase subunit C2)
- NDUFS7 (NADH:ubiquinone oxidoreductase core subunit S7)

Genes annotated directly: involved in, ISS (5):
ND1, ND3, ND4, ND5, ND6

Identifier: GO:0006120
Synonyms: oxidative phosphorylation, NADH to ubiquinone
Parent terms: is a aerobic electron transport chain; part of mitochondrial ATP synthesis coupled electron transport
